actin polymerization-dependent cell motility (GO:0070358)
Homo sapiens, miEAA, GO Annotations indirect mature

microRNAs (244):
hsa-miR-103a-2-5p, hsa-miR-1202, hsa-miR-1229-3p, hsa-miR-122b-5p, hsa-miR-1233-5p, hsa-miR-124-3p, hsa-miR-1249-5p, hsa-miR-1257, hsa-miR-125a-3p, hsa-miR-1273h-5p, hsa-miR-1277-5p, hsa-miR-128-3p, hsa-miR-129-5p, hsa-miR-130a-3p, hsa-miR-130b-3p, hsa-miR-130b-5p, hsa-miR-140-3p, hsa-miR-142-3p, hsa-miR-144-3p, hsa-miR-1468-3p, hsa-miR-149-3p, hsa-miR-149-5p, hsa-miR-155-5p, hsa-miR-16-1-3p, hsa-miR-17-5p,
hsa-miR-181a-5p, hsa-miR-181b-5p, hsa-miR-181c-5p, hsa-miR-181d-5p, hsa-miR-1827, hsa-miR-183-3p, hsa-miR-188-5p, hsa-miR-18a-3p, hsa-miR-18a-5p, hsa-miR-18b-5p, hsa-miR-191-5p, hsa-miR-1913, hsa-miR-1914-3p, hsa-miR-192-5p, hsa-miR-193b-3p, hsa-miR-196a-5p, hsa-miR-200b-3p, hsa-miR-200c-3p, hsa-miR-203a-3p, hsa-miR-204-5p, hsa-miR-20a-5p, hsa-miR-21-5p, hsa-miR-211-5p, hsa-miR-2115-5p, hsa-miR-2116-5p,
hsa-miR-215-5p, hsa-miR-216a-3p, hsa-miR-219b-5p, hsa-miR-22-5p, hsa-miR-224-3p, hsa-miR-2278, hsa-miR-25-3p, hsa-miR-27a-3p, hsa-miR-27b-3p, hsa-miR-301a-3p, hsa-miR-301b-3p, hsa-miR-30b-3p, hsa-miR-3126-5p, hsa-miR-3145-3p, hsa-miR-3154, hsa-miR-3158-3p, hsa-miR-3190-5p, hsa-miR-3192-5p, hsa-miR-3194-5p, hsa-miR-3200-5p, hsa-miR-320e, hsa-miR-323b-3p, hsa-miR-324-3p, hsa-miR-331-5p, hsa-miR-335-5p,
hsa-miR-3529-5p, hsa-miR-3613-3p, hsa-miR-3663-5p, hsa-miR-3666, hsa-miR-3681-3p, hsa-miR-3689a-3p, hsa-miR-3689b-3p, hsa-miR-3689c, hsa-miR-3692-3p, hsa-miR-371a-5p, hsa-miR-371b-5p, hsa-miR-372-5p, hsa-miR-373-5p, hsa-miR-374c-5p, hsa-miR-375-3p, hsa-miR-378a-5p, hsa-miR-378j, hsa-miR-379-5p, hsa-miR-3926, hsa-miR-3929, hsa-miR-3934-5p, hsa-miR-3972, hsa-miR-411-5p, hsa-miR-412-3p, hsa-miR-4262,
hsa-miR-4273, hsa-miR-4279, hsa-miR-4282, hsa-miR-429, hsa-miR-4295, hsa-miR-4308, hsa-miR-433-5p, hsa-miR-4330, hsa-miR-4436b-5p, hsa-miR-4445-5p, hsa-miR-4451, hsa-miR-4452, hsa-miR-4473, hsa-miR-4478, hsa-miR-4534, hsa-miR-454-3p, hsa-miR-4649-3p, hsa-miR-4650-3p, hsa-miR-4651, hsa-miR-4671-3p, hsa-miR-4677-5p, hsa-miR-4690-3p, hsa-miR-4691-5p, hsa-miR-4694-3p, hsa-miR-4704-5p,
hsa-miR-4728-5p, hsa-miR-4735-3p, hsa-miR-4735-5p, hsa-miR-4755-3p, hsa-miR-4757-5p, hsa-miR-4766-5p, hsa-miR-4775, hsa-miR-4778-3p, hsa-miR-4779, hsa-miR-4786-5p, hsa-miR-488-3p, hsa-miR-5006-5p, hsa-miR-516a-3p, hsa-miR-516b-3p, hsa-miR-5188, hsa-miR-5194, hsa-miR-522-3p, hsa-miR-543, hsa-miR-548a-3p, hsa-miR-548ae-3p, hsa-miR-548ah-3p, hsa-miR-548aj-3p, hsa-miR-548aj-5p, hsa-miR-548am-3p, hsa-miR-548aq-3p,
hsa-miR-548ar-3p, hsa-miR-548aw, hsa-miR-548az-3p, hsa-miR-548c-3p, hsa-miR-548e-3p, hsa-miR-548f-3p, hsa-miR-548f-5p, hsa-miR-548g-5p, hsa-miR-548j-3p, hsa-miR-548p, hsa-miR-548s, hsa-miR-548x-3p, hsa-miR-548x-5p, hsa-miR-552-5p, hsa-miR-5582-3p, hsa-miR-5680, hsa-miR-5685, hsa-miR-587, hsa-miR-589-3p, hsa-miR-590-3p, hsa-miR-597-5p, hsa-miR-606, hsa-miR-608, hsa-miR-6131, hsa-miR-615-3p,
hsa-miR-616-5p, hsa-miR-618, hsa-miR-628-3p, hsa-miR-629-3p, hsa-miR-640, hsa-miR-6509-3p, hsa-miR-6509-5p, hsa-miR-6511a-3p, hsa-miR-6511b-3p, hsa-miR-655-3p, hsa-miR-665, hsa-miR-6738-5p, hsa-miR-6739-3p, hsa-miR-6744-3p, hsa-miR-6749-3p, hsa-miR-6754-3p, hsa-miR-6756-5p, hsa-miR-6766-5p, hsa-miR-6778-5p, hsa-miR-6779-3p, hsa-miR-6779-5p, hsa-miR-6780a-5p, hsa-miR-6782-5p, hsa-miR-6784-3p, hsa-miR-6785-5p,
hsa-miR-6790-3p, hsa-miR-6792-3p, hsa-miR-6797-5p, hsa-miR-6799-5p, hsa-miR-6802-3p, hsa-miR-6808-5p, hsa-miR-6815-3p, hsa-miR-6821-3p, hsa-miR-6832-3p, hsa-miR-6832-5p, hsa-miR-6837-3p, hsa-miR-6839-5p, hsa-miR-6843-3p, hsa-miR-6848-3p, hsa-miR-6849-3p, hsa-miR-6854-3p, hsa-miR-6862-3p, hsa-miR-6866-3p, hsa-miR-6872-3p, hsa-miR-6875-3p, hsa-miR-6875-5p, hsa-miR-6878-3p, hsa-miR-6881-3p, hsa-miR-6883-5p, hsa-miR-6893-5p,
hsa-miR-7106-5p, hsa-miR-7109-3p, hsa-miR-7156-5p, hsa-miR-7160-5p, hsa-miR-7162-5p, hsa-miR-759, hsa-miR-764, hsa-miR-765, hsa-miR-8082, hsa-miR-8084, hsa-miR-873-5p, hsa-miR-877-3p, hsa-miR-885-5p, hsa-miR-889-3p, hsa-miR-892c-5p, hsa-miR-92a-3p, hsa-miR-93-3p, hsa-miR-93-5p, hsa-miR-940
